Gene set: Altered Glycosylation Of MUC1 In Tumor Microenvironment WP4480
Species: Homo sapiens
Database: Enrichr library WikiPathways 2024 Human
Set type: genes taking part in a curated pathway
Resource: https://www.wikipathways.org/

Genes (9):
- CHUK (component of inhibitor of nuclear factor kappa B kinase complex)
- IKBKB (inhibitor of nuclear factor kappa B kinase subunit beta)
- IKBKG (inhibitor of nuclear factor kappa B kinase regulatory subunit gamma)
- IL6 (interleukin 6)
- MUC1 (mucin 1, cell surface associated)
- NFKB1 (nuclear factor kappa B subunit 1)
- NFKBIA (NFKB inhibitor alpha)
- RELA (RELA proto-oncogene, NF-kB subunit)
- TNF (tumor necrosis factor)
